Organism: Homo sapiens
Source: Human Phenotype Ontology gene annotations

Genes with this phenotype in their diseases (109):
- ADCY5 (adenylate cyclase 5): neurodevelopmental disorder with hyperkinetic movements and dyskinesia (OMIM:619651, 3/3)
- ADNP (activity dependent neuroprotector homeobox): Helsmoortel-Van der Aa syndrome (ORPHA:404448, frequent); ADNP-related multiple congenital anomalies - intellectual disability - autism spectrum disorder (OMIM:615873, 1/10)
- AFF2 (ALF transcription elongation factor 2): FRAXE intellectual disability (ORPHA:100973, frequent); FRAXE intellectual disability (OMIM:309548)
- AP1G1 (adaptor related protein complex 1 subunit gamma 1): Usmani-Riazuddin syndrome, autosomal dominant (OMIM:619467, 1/8)
- ARID1B (AT-rich interaction domain 1B): Coffin-Siris syndrome 1 (OMIM:135900, very rare)
- AUTS2 (activator of transcription and developmental regulator AUTS2): Autism spectrum disorder due to AUTS2 deficiency (ORPHA:352490, frequent)
- BAZ1B (bromodomain adjacent to zinc finger domain 1B): Williams syndrome (ORPHA:904, frequent)
- BCR (BCR activator of RhoGEF and GTPase): Distal 22q11.2 microdeletion syndrome (ORPHA:261330, occasional)
- BRD4 (bromodomain containing 4): Cornelia de Lange syndrome 6 (OMIM:620568, 1/11); Cornelia de Lange syndrome (ORPHA:199, frequent)
- BUD23 (BUD23 rRNA methyltransferase and ribosome maturation factor): Williams syndrome (ORPHA:904, frequent)
- CARS1 (cysteinyl-tRNA synthetase 1): microcephaly, developmental delay, and brittle hair syndrome (OMIM:618891, 1/4)
- CEP152 (centrosomal protein 152): microcephaly 9, primary, autosomal recessive (OMIM:614852, 1/3)
- CHD5 (chromodomain helicase DNA binding protein 5): parenti-mignot neurodevelopmental syndrome (OMIM:619873, 3/11)
- CHD7 (chromodomain helicase DNA binding protein 7): CHARGE syndrome (ORPHA:138, frequent)
- CLCN3 (Cl-/H+ antiporter 3): neurodevelopmental disorder with hypotonia and brain abnormalities (OMIM:619512, 1/9)
- CLCN4 (Cl-/H+ antiporter 4): intellectual disability, X-linked 49 (OMIM:300114); CLCN4-related X-linked intellectual disability syndrome (ORPHA:485350, occasional)
- CLIP2 (CAP-Gly domain containing linker protein 2): Williams syndrome (ORPHA:904, frequent)
- COASY (Coenzyme A synthase): neurodegeneration with brain iron accumulation 6 (OMIM:615643, 1/2); COASY protein-associated neurodegeneration (ORPHA:397725, very frequent)
- CREBBP (CREB binding lysine acetyltransferase): Rubinstein-Taybi syndrome due to 16p13.3 microdeletion (ORPHA:353281, frequent); Rubinstein-Taybi syndrome due to CREBBP mutations (ORPHA:353277, frequent)
- CRKL (CRK like proto-oncogene, adaptor protein): Distal 22q11.2 microdeletion syndrome (ORPHA:261330, occasional)
- CTCF (CCCTC-binding factor): CTCF-related neurodevelopmental disorder (OMIM:615502, 1/46)
- DNAJC30 (DnaJ heat shock protein family (Hsp40) member C30): Williams syndrome (ORPHA:904, frequent)
- DPF2 (double PHD fingers 2): Coffin-Siris syndrome 7 (OMIM:618027, 1/8)
- DRD2 (dopamine receptor D2): Myoclonus-dystonia syndrome (ORPHA:36899, frequent)
- EHMT1 (euchromatic histone lysine methyltransferase 1): Kleefstra syndrome 1 (OMIM:610253, 9/104)
- EIF4H (eukaryotic translation initiation factor 4H): Williams syndrome (ORPHA:904, frequent)
- ELN (elastin): Williams syndrome (ORPHA:904, frequent)
- EP300 (EP300 lysine acetyltransferase): Rubinstein-Taybi syndrome due to EP300 haploinsufficiency (ORPHA:353284, frequent)
- FKBP6 (FKBP prolyl isomerase family member 6 (inactive)): Williams syndrome (ORPHA:904, frequent)
- FMR1 (fragile X messenger ribonucleoprotein 1): Fragile X-associated tremor/ataxia syndrome (ORPHA:93256, frequent)
- FOXP1 (forkhead box P1): intellectual disability-severe speech delay-mild dysmorphism syndrome (OMIM:613670, 3/3)
- GCH1 (GTP cyclohydrolase 1): Autosomal dominant dopa-responsive dystonia (ORPHA:98808, occasional)
- GRIA1 (glutamate ionotropic receptor AMPA type subunit 1): intellectual developmental disorder, autosomal dominant 67 (OMIM:619927, 1/3)
- GRIA2 (glutamate ionotropic receptor AMPA type subunit 2): neurodevelopmental disorder with language impairment and behavioral abnormalities (OMIM:618917, 2/22)
- GTF2I (general transcription factor IIi): Williams syndrome (ORPHA:904, frequent)
- GTF2IRD1 (GTF2I repeat domain containing 1): Williams syndrome (ORPHA:904, frequent)
- GTF2IRD2 (GTF2I repeat domain containing 2): Williams syndrome (ORPHA:904, frequent)
- HDAC4 (histone deacetylase 4): 2q37 microdeletion syndrome (ORPHA:1001, occasional)
- HDAC8 (histone deacetylase 8): Cornelia de Lange syndrome (ORPHA:199, frequent)
- HDC (histidine decarboxylase): Tourette syndrome (OMIM:137580)
- HNRNPH2 (heterogeneous nuclear ribonucleoprotein H2): intellectual developmental disorder, X-linked, syndromic, Bain type (OMIM:300986, 1/6)
- HTR2A (5-hydroxytryptamine receptor 2A): obsessive-compulsive disorder (OMIM:164230)
- HTT (huntingtin): Huntington disease (ORPHA:399, frequent)
- IMPDH2 (inosine monophosphate dehydrogenase 2): Autosomal dominant dopa-responsive dystonia (ORPHA:98808, occasional)
- JARID2 (jumonji and AT-rich interaction domain containing 2): developmental delay with variable intellectual disability and dysmorphic facies (OMIM:620098, 3/16)
- KCTD17 (potassium channel tetramerization domain containing 17): Myoclonus-dystonia syndrome (ORPHA:36899, frequent)
- KDM4B (lysine demethylase 4B): intellectual developmental disorder, autosomal dominant 65 (OMIM:619320, 1/5)
- LIMK1 (LIM domain kinase 1): Williams syndrome (ORPHA:904, frequent)
- MAGEL2 (MAGE family member L2): Schaaf-Yang syndrome (ORPHA:398069, occasional)
- MAP1B (microtubule associated protein 1B): periventricular nodular heterotopia 9 (OMIM:618918, 2/15)
- MAPK1 (mitogen-activated protein kinase 1): Distal 22q11.2 microdeletion syndrome (ORPHA:261330, occasional)
- MAU2 (MAU2 sister chromatid cohesion factor): Cornelia de Lange syndrome (ORPHA:199, frequent)
- MED12 (mediator complex subunit 12): FG syndrome type 1 (ORPHA:93932, occasional); intellectual developmental disorder, X-linked, syndromic, Lujan-Fryns type (OMIM:309520)
- METTL27 (methyltransferase like 27): Williams syndrome (ORPHA:904, frequent)
- NCF1 (neutrophil cytosolic factor 1): Williams syndrome (ORPHA:904, frequent)
- NFIA (nuclear factor I A): 1p31p32 microdeletion syndrome (ORPHA:401986, frequent)
- NIPBL (NIPBL cohesin loading factor): Cornelia de Lange syndrome (ORPHA:199, frequent)
- NKX2-1 (NK2 homeobox 1): Brain-lung-thyroid syndrome (ORPHA:209905, very rare)
- NLGN1 (neuroligin 1): autism, susceptibility to, 20 (OMIM:618830)
- NR2F1 (nuclear receptor subfamily 2 group F member 1): Optic atrophy-intellectual disability syndrome (ORPHA:401777, occasional); Bosch-Boonstra-Schaaf optic atrophy syndrome (OMIM:615722, 1/6)
- NR4A2 (nuclear receptor subfamily 4 group A member 2): Autosomal dominant dopa-responsive dystonia (ORPHA:98808, occasional)
- OCRL (OCRL inositol polyphosphate-5-phosphatase): Oculocerebrorenal syndrome of Lowe (ORPHA:534, frequent)
- PAH (phenylalanine hydroxylase): phenylketonuria (OMIM:261600)
- PANK2 (pantothenate kinase 2): Atypical pantothenate kinase-associated neurodegeneration (ORPHA:216873, occasional)
- PCDH19 (protocadherin 19): PCDH19 clustering epilepsy (ORPHA:714652, frequent)
- PDZD8 (PDZ domain containing 8): intellectual developmental disorder with autism and dysmorphic facies (OMIM:620021, 1/4)
- PITRM1 (pitrilysin metallopeptidase 1): spinocerebellar ataxia, autosomal recessive 30 (OMIM:619405, 2/2)
- POGZ (pogo transposable element derived with ZNF domain): White-Sutton syndrome (ORPHA:468678, very rare)
- PPM1D (protein phosphatase, Mg2+/Mn2+ dependent 1D): intellectual developmental disorder with gastrointestinal difficulties and high pain threshold (OMIM:617450, 1/14)
- RAD21 (RAD21 cohesin complex component): Cornelia de Lange syndrome (ORPHA:199, frequent)
- RFC2 (replication factor C subunit 2): Williams syndrome (ORPHA:904, frequent)
- RNU4-2 (RNA, U4 small nuclear 2): neurodevelopmental disorder with hypotonia, brain anomalies, distinctive facies, and absent language (OMIM:620851, 1/49)
- SCN8A (sodium voltage-gated channel alpha subunit 8): developmental and epileptic encephalopathy, 13 (OMIM:614558, 1/1)
- SEMA3E (semaphorin 3E): CHARGE syndrome (ORPHA:138, frequent)
- SETD5 (SET domain containing 5): intellectual disability-facial dysmorphism syndrome due to SETD5 haploinsufficiency (OMIM:615761, 3/7)
- SGCE (sarcoglycan epsilon): Myoclonus-dystonia syndrome (ORPHA:36899, frequent); myoclonic dystonia 11 (OMIM:159900, 1/37)
- SIN3A (SIN3 transcription regulator family member A): SIN3-related intellectual disability syndrome due to a point mutation (ORPHA:500166, occasional)
- SIN3B (SIN3 transcription regulator family member B): SIN3-related intellectual disability syndrome due to a point mutation (ORPHA:500166, occasional)
- SLC13A1 (solute carrier family 13 member 1): hyposulfatemia with skeletal dysplasia (OMIM:621654, 1/1)
- SLC2A3 (solute carrier family 2 member 3): Huntington disease (ORPHA:399, frequent)
- SLC35C1 (solute carrier family 35 member C1): leukocyte adhesion deficiency type II (OMIM:266265, 1/2)
- SLC6A17 (solute carrier family 6 member 17): intellectual developmental disorder, autosomal recessive 48 (OMIM:616269, 2/5)
- SLC6A4 (solute carrier family 6 member 4): obsessive-compulsive disorder (OMIM:164230)
- SLITRK1 (SLIT and NTRK like family member 1): Tourette syndrome (OMIM:137580); trichotillomania (OMIM:613229)
- SLITRK2 (SLIT and NTRK like family member 2): intellectual developmental disorder, X-linked 111 (OMIM:301107, 1/8)
- SMC1A (structural maintenance of chromosomes 1A): Cornelia de Lange syndrome (ORPHA:199, frequent)
- SMC3 (structural maintenance of chromosomes 3): Cornelia de Lange syndrome (ORPHA:199, frequent)
- SNRPN (small nuclear ribonucleoprotein polypeptide N): Prader-Willi syndrome due to translocation (ORPHA:177907, occasional)
- SPTBN1 (spectrin beta, non-erythrocytic 1): developmental delay, impaired speech, and behavioral abnormalities (OMIM:619475, 3/22)
- SRCAP (Snf2 related CREBBP activator protein): Floating-Harbor syndrome (ORPHA:2044, occasional)
- STX1A (syntaxin 1A): Williams syndrome (ORPHA:904, frequent)
- TBL2 (transducin beta like 2): Williams syndrome (ORPHA:904, frequent)
- TBX1 (T-box transcription factor 1): 22q11.2 duplication syndrome (ORPHA:1727, occasional)
- TCF20 (transcription factor 20): developmental delay with variable intellectual impairment and behavioral abnormalities (OMIM:618430)
- TKT (transketolase): Transketolase deficiency (ORPHA:488618, frequent); transketolase deficiency (OMIM:617044, 2/5)
- TLK2 (tousled like kinase 2): intellectual developmental disorder, autosomal dominant 57 (OMIM:618050)
- TMEM270 (transmembrane protein 270): Williams syndrome (ORPHA:904, frequent)
- TOR1A (torsin family 1 member A): Myoclonus-dystonia syndrome (ORPHA:36899, frequent)
- TRIO (trio Rho guanine nucleotide exchange factor): intellectual developmental disorder, autosomal dominant 44, with microcephaly (OMIM:617061, 3/12); Micrognathia-recurrent infections-behavioral abnormalities-mild intellectual disability syndrome (ORPHA:476126, occasional)
- TRRAP (transformation/transcription domain associated protein): developmental delay with or without dysmorphic facies and autism (OMIM:618454, 1/1)
- TTC19 (tetratricopeptide repeat domain 19): mitochondrial complex III deficiency nuclear type 2 (OMIM:615157)
- UBAP2L (ubiquitin associated protein 2 like): neurodevelopmental disorder with impaired language, behavioral abnormalities, and dysmorphic facies (OMIM:620494, 6/18)
- UBE2A (ubiquitin conjugating enzyme E2 A): X-linked intellectual disability, Nascimento type (ORPHA:163956, occasional)
- UBE3A (ubiquitin protein ligase E3A): 15q11q13 microduplication syndrome (ORPHA:238446, very frequent)
- USP9X (ubiquitin specific peptidase 9 X-linked): intellectual developmental disorder, X-linked 99 (OMIM:300919, 1/5)
- VPS13A (vacuolar protein sorting 13 homolog A): Choreoacanthocytosis (ORPHA:2388, occasional)
- VPS16 (VPS16 core subunit of CORVET and HOPS complexes): dystonia 30 (OMIM:619291, 1/19)
- VPS37D (VPS37D subunit of ESCRT-I): Williams syndrome (ORPHA:904, frequent)
- XK (X-linked Kx blood group antigen, Kell and VPS13A binding protein): XK-related neurodegenerative disease (OMIM:300842)

Further genes annotated to more specific terms (64):
ACBD6, ADGRV1, AMOTL1, ARID2, ASCC3, ASH1L, CBS, CHD8, CHMP2B, CPA6, DMPK, EMC10, FGF13, FMO3, FRYL, GABRA1, GABRD, GABRG2, GATAD2B, GNB1, GRN, HCN1, HNRNPC, KCNN2, KDM6B,
KICS2, KMT5B, MAPT, MLXIPL, MOCS3, NAV3, NDN, NTRK1, OCA2, PDGFB, PIDD1, PPP2R5C, PRRT2, PSEN1, PTCHD1, PUF60, RAI1, RFX7, RNU5B-1, SCN1A, SCN1B, SCN2A, SCN9A, SGSM3, SLC1A1,
SLC32A1, SLC45A1, SQSTM1, STX1B, SYNGAP1, TIAM1, TMEM106B, TREM2, UBR5, USP7, VCP, YWHAG, ZBTB20, ZSWIM6

Phenotype: Compulsive behaviors
Behavior that consists of repetitive acts, characterized by the feeling that one "has to" perform them, while being aware that these acts are not in line with one's overall goal.
Identifier: HP:0000722
Synonyms: Obsessive compulsive behavior; Obsessive compulsive behaviour; Obsessive compulsive disorder; Obsessive-compulsive behavior; Obsessive-compulsive behaviour; Obsessive-compulsive disorder
Parent terms: is a Recurrent maladaptive behavior
Child terms with annotated genes: Obsessive-compulsive trait (40); Nail-biting (5); Collectionism (10); Tics (33)
